Organism: Homo sapiens
Source: DISEASES (Jensen lab), knowledge channel; confidence from 1 to 5

Genes annotated directly (1):
- ELP1 (elongator acetyltransferase complex subunit 1): confidence 5, MedlinePlus

Term: familial dysautonomia
A hereditary sensory and autonomic neuropathy characterized by progressive degeneration of sensory and autonomic neurons with congenital or neonatal onset resulting in impaired pain and temperature perception and profound dysautonomia that has material basis in homozygous or compound heterozygous mutation in the ELP1 gene on chromosome 9q31. Common signs and symptoms include gastrointestinal dysfunction with vomiting crises, recurrent aspiration pneumonia, altered sensitivity to pain and temperature, extreme blood pressure variability with postural hypotension, hypotonia, decreased or absent deep tendon reflexes, decreased taste and absence of fungiform papillae of the tongue, alacrima, and early or sudden death.
Identifier: DOID:11589
Synonyms: dominant hereditary sensory neuropathy, type 3; dominant hereditary sensory neuropathy, type III; DYS; familial autonomic nervous dysfunction; FD; hereditary and autonomic neuropathy, type III
Parent terms: is a hereditary sensory and autonomic neuropathy; is a autosomal recessive disease; is a syndrome; is a Primary Dysautonomias
